# PMC6844300-koni-08-12-1665978.nxml--ARNT-Related Genes ARNT

Organism: Homo sapiens
Source: Enrichr library Rummagene transcription factors
Set type: gene sets mined from supplementary tables of open-access papers
Resource: https://rummagene.com/

Genes (13):
EBF1, ELF5, FOXA1, FOXD1, HINFP, HNF4A, HOXA5, IRF1, NFATC2, NFE2L2, NFYA, NR2F1, PPARG

Study: PMC6844300
